microRNA set: Ndufaf4
Species: Mus musculus
Database: miEAA, miRTarBase mature

microRNAs (3):
mmu-miR-374c-5p, mmu-miR-568, mmu-miR-873a-5p
